Compound: ML011 Analog
Species: Homo sapiens
Database: Probes & Drugs

Targets (6):
- PKM (pyruvate kinase M1/2): biochemical pActivity 4.85
- RAB9A (RAB9A, member RAS oncogene family): biochemical pActivity 6.3
- RORC (RAR related orphan receptor C): biochemical pActivity 4.9
- NPC1 (NPC intracellular cholesterol transporter 1): biochemical pActivity 6.4
- PHKA2 (phosphorylase kinase regulatory subunit alpha 2): biochemical pActivity 4.85
- PDLIM7 (PDZ and LIM domain 7): cellular pActivity 4.48
